Organism: Saccharomyces cerevisiae S288C
Source: Gene Ontology annotations
Aspect: biological process
Evidence codes: IGI genetic interaction

Genes annotated directly (3):
- EXO1 (Rad2 family nuclease EXO1): involved in, IGI with SGS1 PMID:18805091
- SGS1 (ATP-dependent DNA helicase SGS1): involved in, IGI with EXO1 PMID:18805091
- CDC55 (protein phosphatase 2A regulatory subunit CDC55): involved in, IGI with ZDS2 PMID:20980617; IGI with ZDS1 PMID:20980617

Further genes annotated to more specific terms (13):
CDC7, CHK1, DBF4, DDC1, DNA2, DPB11, MEC3, MRC1, MRE11, POL2, RAD24, SLD2, SLD3

GO term: mitotic G2/M transition checkpoint
A cell cycle checkpoint that detects and negatively regulates progression from G2 to M phase as part of a mitotic cell cycle.
Identifier: GO:0044818
Parent terms: is a mitotic cell cycle checkpoint signaling; is a negative regulation of G2/M transition of mitotic cell cycle
Child terms with annotated genes: mitotic G2 DNA damage checkpoint signaling (5); mitotic DNA replication checkpoint signaling (10)
